Compound: PD233431
Species: Homo sapiens
Database: Probes & Drugs

Targets (7):
- AMPC: biochemical pActivity 4.1
- KMT2A (lysine methyltransferase 2A): biochemical pActivity 4.8
- LMNA (lamin A/C): biochemical pActivity 5.4
- MAPT (microtubule associated protein tau): biochemical pActivity 4.92
- MEN1 (menin 1): biochemical pActivity 4.8
- RORC (RAR related orphan receptor C): biochemical pActivity 4.47
- SMN1 (survival of motor neuron 1, telomeric): biochemical pActivity 5.4
